GO term: mating behavior
Species: Danio rerio
Database: Gene Ontology annotations
Description: The behavioral interactions between organisms for the purpose of mating, or sexual reproduction resulting in the formation of zygotes.
Identifier: GO:0007617
Synonyms: mating behaviour
Parent terms: is a reproductive behavior
Child terms with annotated genes: courtship behavior (1); male mating behavior (2)
Aspect: biological process
Evidence codes: IBA biological aspect of ancestor; IMP mutant phenotype

Genes annotated directly (2):
- cyp11c1 (cytochrome P450, family 11, subfamily C, polypeptide 1): acts upstream of or within, IMP PMID:32222764
- th2 (tyrosine hydroxylase 2): involved in, IBA

Further genes annotated to more specific terms (2):
and1 vip
